# PMC3939471 F1

Organism: Homo sapiens
Source: Enrichr library PFOCR Pathways 2023
Set type: genes read from a pathway figure of a published paper
Resource: https://pfocr.wikipathways.org/

Genes (9):
- CD81 (CD81 molecule)
- LDLR (low density lipoprotein receptor)
- EGFR (epidermal growth factor receptor)
- TNF (tumor necrosis factor)
- OCLN (occludin)
- NPC1L1 (NPC1 like intracellular cholesterol transporter 1)
- CLDN1 (claudin 1)
- HRAS (HRas proto-oncogene, GTPase)
- CD63 (CD63 molecule)

Study: PMC3939471
